Organism: Homo sapiens
Source: miEAA, miRBase Seed family mature

microRNAs (1):
hsa-miR-3191-5p

microRNA set: UCUCUGG
